protein-arginine omega-N monomethyltransferase activity
Danio rerio, Gene Ontology annotations

Catalysis of the addition of a methyl group to either of the unmethylated terminal nitrogen atoms (also called omega nitrogen) in peptidyl-arginine to form an omega-N-G-monomethylated arginine residue. The reaction is S-adenosyl-L-methionine + [protein]-L-arginine = S-adenosyl-L-homocysteine + [protein]-Nomega-methyl-L-arginine.

Identifier: GO:0035241
Synonyms: protein arginine omega-N monomethylase activity
Parent terms: is a protein-arginine N-methyltransferase activity
Aspect: molecular function
Evidence codes: IBA biological aspect of ancestor; IEA electronic annotation; ISS sequence or structural similarity

Genes annotated directly (4):
- prmt1 (protein arginine methyltransferase 1): enables, IBA
- prmt6 (protein arginine methyltransferase 6): enables, ISS
- prmt7 (protein arginine methyltransferase 7): enables, IEA
- prmt8b (protein arginine methyltransferase 8b): enables, ISS; IBA; IEA
